Organism: Danio rerio
Source: Alliance of Genome Resources disease annotations
Evidence codes: IEA electronic annotation

Associated genes (7):
- c3a.1 (complement C3a, tandem duplicate 1): implicated via orthology, IEA based on C3 (Mmu); IEA based on C3 (Hsa)
- c3a.2 (complement C3a, tandem duplicate 2): implicated via orthology, IEA based on C3 (Mmu); IEA based on C3 (Hsa)
- c3a.3 (complement C3a, tandem duplicate 3): implicated via orthology, IEA based on C3 (Mmu); IEA based on C3 (Hsa)
- c3a.4 (complement C3a, tandem duplicate 4): implicated via orthology, IEA based on C3 (Mmu); IEA based on C3 (Hsa)
- c3a.6 (complement C3a, tandem duplicate 6): implicated via orthology, IEA based on C3 (Hsa); IEA based on C3 (Mmu)
- c3b.1 (complement C3b, tandem duplicate 1): implicated via orthology, IEA based on C3 (Hsa)
- c3b.2 (complement C3b, tandem duplicate 2): implicated via orthology, IEA based on C3 (Hsa)

Disease: complement component 3 deficiency
A complement deficiency that is characterized by deficiency of complement component 3 that increases susceptibility to infection and autoimmune diseases and has material basis in autosomal recessive inheritance of mutation in the C3 gene on chromosome 19p13.3, has symptom recurrent bacterial infections.
Identifier: DOID:8354
Synonyms: C3D; C3 deficiency; C3 deficiency, autosomal recessive; complement component 3 deficiency, autosomal recessive
Parent terms: is a complement deficiency
